Organism: Homo sapiens
Source: Gene Ontology annotations
Aspect: molecular function
Evidence codes: IDA direct assay

Genes annotated directly (2):
- RMRP (RNA component of mitochondrial RNA processing endoribonuclease): contributes to, IDA PMID:19701182
- TERT (telomerase reverse transcriptase): enables, IDA PMID:19701182

Complexes and other annotated entities (1):
- TERT-RMRP complex: enables, IDA PMID:19701182

GO term: template-free RNA nucleotidyltransferase activity
Catalysis of the reaction: nucleoside triphosphate + RNA(n) = diphosphate + RNA(n+1); the addition of a terminal nucleotide to an RNA molecule in the absence of a nucleic acid template.
Identifier: GO:0098680
Parent terms: is a nucleotidyltransferase activity; is a catalytic activity, acting on RNA
